Organism: Mus musculus
Source: Gene Ontology annotations
Aspect: molecular function
Evidence codes: IBA biological aspect of ancestor; IEA electronic annotation; ISO sequence orthology; ISS sequence or structural similarity

Genes annotated directly (2):
- Bcat1 (branched chain aminotransferase 1, cytosolic): enables, ISS; IBA; ISO; IEA
- Bcat2 (branched chain aminotransferase 2, mitochondrial): enables, IBA; ISO; IEA

GO term: L-valine:2-oxoglutarate transaminase activity
Catalysis of the reaction: L-valine + 2-oxoglutarate = 3-methyl-2-oxobutanoate + L-glutamate.
Identifier: GO:0052655
Synonyms: L-valine aminotransferase activity; L-valine-2-oxoglutarate transaminase activity
Parent terms: is a branched-chain-amino-acid:2-oxoglutarate transaminase activity
